Organism: Canis lupus familiaris
Source: Gene Ontology annotations
Aspect: molecular function
Evidence codes: IEA electronic annotation; ISS sequence or structural similarity

Genes annotated directly (1):
- HMGB1 (high mobility group box 1): enables, ISS; IEA

Genes annotated directly: enables, IEA (5):
HMGB3, HHEX, TERF1, HMGB2, TREX1

Further genes annotated to more specific terms (2):
PARP1 SAP30L

GO term: DNA binding, bending
The activity of binding selectively and non-covalently to and distorting the original structure of DNA, typically a straight helix, into a bend, or increasing the bend if the original structure was intrinsically bent due to its sequence.
Identifier: GO:0008301
Synonyms: DNA bending activity; DNA bending involving DNA binding
Parent terms: is a DNA binding
Child terms with annotated genes: non-sequence-specific DNA binding, bending (3)
